Organism: Homo sapiens
Source: DisGeNET, all sources
Class: Disease or Syndrome

Score below 0.1, mostly text-mined (15):
COX8A, CPOX, IFNG, IL5, PGD, PPARG, PTGDS, CCL11, COX5A, CCL26, IL36RN, HPGDS, ERVW-1, ERVK-6, ERVK-20

Disease: Eosinophilic pustular folliculitis
UMLS: C0406305
